# Autosomal recessive spastic paraplegia type 32

Organism: Homo sapiens
Source: Orphanet rare diseases and associated genes

Autosomal recessive spastic paraplegia type 32 (SPG32) is a rare, complex type of hereditary spastic paraplegia characterized by a slowly progressive spastic paraplegia (with walking difficulties appearing at onset at 6-7 years of age) associated with mild intellectual disability. Brain imaging reveals thin corpus callosum, cortical and cerebellar atrophy, and pontine dysraphia. The SPG32 phenotype has been mapped to a locus on chromosome 14q12-q21.

Associated genes (1):
- SPG32 (spastic paraplegia 32 (autosomal recessive)): disease-causing germline mutation(s)

Identifier: ORPHA:171622
Parent terms: is a Autosomal recessive complex spastic paraplegia
